Organism: Mus musculus
Source: DIANA-TarBase v9

Targets supported by HITS-CLIP (16):
Edem1 Dennd4c Hipk3 Fem1c Slx4ip Dym Rbm26 Wdr43 Fgd3 Myo1c Ddx23 Angptl2 Rps6ka1 Nckap1l Prpf4b Nrp2

Targets supported by HITS-CLIP, sRNA-Seq (7):
Adam23, Aff4, Alcam, Cbfb, Ctnnb1, Ptprs, Sfpq

Targets supported by qCLASH (14):
- Actr3 (ARP3 actin-related protein 3)
- Ap4e1 (adaptor-related protein complex AP-4, epsilon 1)
- Chpf2 (chondroitin polymerizing factor 2)
- Ero1a (endoplasmic reticulum oxidoreductase 1 alpha)
- Galnt7 (polypeptide N-acetylgalactosaminyltransferase 7)
- Hibadh (3-hydroxyisobutyrate dehydrogenase)
- Jmjd4 (jumonji domain containing 4)
- Mcm6 (minichromosome maintenance complex component 6)
- Nop56 (NOP56 ribonucleoprotein)
- Npm1 (nucleophosmin 1)
- Pcbp1 (poly(rC) binding protein 1)
- Prdx6 (peroxiredoxin 6)
- Tcerg1 (transcription elongation regulator 1 (CA150))
- Xpnpep1 (X-prolyl aminopeptidase (aminopeptidase P) 1, soluble)

microRNA: mmu-miR-339-5p
